Gene set: Erythropoietin Activates Phosphoinositide-3-kinase (PI3K) R-HSA-9027276
Species: Homo sapiens
Database: Enrichr library Reactome 2022
Set type: genes taking part in a curated pathway
Resource: https://reactome.org/download-data

Genes (12):
PIK3CB PIK3CA PIK3R1 PIK3R5 LYN JAK2 CLSTN1 EPOR EPX PIGU IRS2 PIK3CG
